negative regulation of viral genome replication
Rattus norvegicus, Gene Ontology annotations

Any process that stops, prevents, or reduces the frequency, rate or extent of viral genome replication.

Identifier: GO:0045071
Synonyms: down regulation of viral genome replication; down-regulation of viral genome replication; downregulation of viral genome replication
Parent terms: is a regulation of viral genome replication; is a negative regulation of viral process
Regulates: negatively regulates viral genome replication
Child terms with annotated genes: negative regulation of single stranded viral RNA replication via double stranded DNA intermediate (6)
Aspect: biological process
Evidence codes: IBA biological aspect of ancestor; IDA direct assay; IEA electronic annotation; ISO sequence orthology; ISS sequence or structural similarity

Genes annotated directly (4):
- Zc3hav1 (zinc finger CCCH-type containing, antiviral 1): involved in, IDA PMID:21876179; ISO
- Rnasel (ribonuclease L): involved in, IBA; IEA; ISO
- Adar (adenosine deaminase, RNA-specific): acts upstream of or within, ISO
- Oas1b (2-5 oligoadenylate synthetase 1B): involved in, ISS; IBA

Genes annotated directly: involved in, IEA; ISO (11):
- Banf1 (barrier to autointegration nuclear assembly factor 1)
- Ifih1 (interferon induced with helicase C domain 1)
- Isg15 (ISG15 ubiquitin-like modifier)
- Isg20 (interferon stimulated exonuclease gene 20)
- Mavs (mitochondrial antiviral signaling protein)
- N4bp1 (Nedd4 binding protein 1)
- Prox1 (prospero homeobox 1)
- Srpk1 (SRSF protein kinase 1)
- Srpk2 (SRSF protein kinase 2)
- Tnf (tumor necrosis factor)
- Trim6 (tripartite motif containing 6)

Genes annotated directly: involved in, ISO (9):
Znfx1 Mx1 Ifitm2 Slpi Fam111a Ifnb1 Rsad2 Mx2 Ccl5

Genes annotated directly: involved in, IBA (5):
Oas1d Oas2 Oasl2 Oas1i Oas1h

Genes annotated directly: involved in, IBA; ISO (5):
Ifitm1, Ifitm3, Oas1a, Oas3, Oasl

Genes annotated directly: involved in, ISS; ISO (5):
Bst2 Eif2ak2 Ilf3 Plscr1 Shfl

Further genes annotated to more specific terms (6):
- Inpp5k (inositol polyphosphate-5-phosphatase K)
- Apobec3 (apolipoprotein B mRNA editing enzyme catalytic subunit 3)
- Setdb1 (SET domain bifurcated histone lysine methyltransferase 1)
- Aicda (activation-induced cytidine deaminase)
- Hmga2 (high mobility group AT-hook 2)
- Trim28 (tripartite motif-containing 28)
